PMC9538974-JCB 202111137 TableS3.xlsx-AD16 EX527 Up Genes GO BP-Unnamed 55
Homo sapiens, Enrichr library Rummagene signatures

Study: PMC9538974
Set type: gene sets mined from supplementary tables of open-access papers
Resource: https://rummagene.com/

Labelled up (18):
TCIRG1 ABL2 MYO5A SKI DLG5 AXL GDF15 SDC4 EMP2 SELENON CD47 ENPP1 NRP2 MINK1 PDK4 ABHD2 RANBP9 IL16
